Organism: Homo sapiens
Source: MSigDB 2026.2.Hs, WikiPathways

Members (38):
- ADAMTSL4-AS1 (ADAMTSL4 antisense RNA 1)
- ANGPT1 (angiopoietin 1)
- ANGPT2 (angiopoietin 2)
- ARNT (aryl hydrocarbon receptor nuclear translocator)
- BAK1 (BCL2 antagonist/killer 1)
- BAX (BCL2 associated X, apoptosis regulator)
- BCL2A1 (BCL2 related protein A1)
- BCL2L1 (BCL2 like 1)
- BID (BH3 interacting domain death agonist)
- BIRC5 (baculoviral IAP repeat containing 5)
- BNIP3 (BCL2 interacting protein 3)
- BNIP3L (BCL2 interacting protein 3 like)
- EDN1 (endothelin 1)
- EGLN1 (egl-9 family hypoxia inducible factor 1)
- EPO (erythropoietin)
- HIF1A (hypoxia inducible factor 1 subunit alpha)
- HIF1AN (hypoxia inducible factor 1 subunit alpha inhibitor)
- HK1 (hexokinase 1)
- IGFBP1 (insulin like growth factor binding protein 1)
- IGFBP2 (insulin like growth factor binding protein 2)
- IGFBP3 (insulin like growth factor binding protein 3)
- LDHA (lactate dehydrogenase A)
- MCL1 (MCL1 apoptosis regulator, BCL2 family member)
- NOS2 (nitric oxide synthase 2)
- PDHA1 (pyruvate dehydrogenase E1 subunit alpha 1)
- PFKL (phosphofructokinase, liver type)
- PGK1 (phosphoglycerate kinase 1)
- PKM (pyruvate kinase M1/2)
- PMAIP1 (phorbol-12-myristate-13-acetate-induced protein 1)
- PTGS2 (prostaglandin-endoperoxide synthase 2)
- SERPINE1 (serpin family E member 1)
- SLC16A1 (solute carrier family 16 member 1)
- SLC2A1 (solute carrier family 2 member 1)
- SLC2A3 (solute carrier family 2 member 3)
- TGFA (transforming growth factor alpha)
- TGFB3 (transforming growth factor beta 3)
- TP53 (tumor protein p53)
- VEGFA (vascular endothelial growth factor A)

Gene list: WP_PHOTODYNAMIC_THERAPY_INDUCED_HIF_1_SURVIVAL_SIGNALING
Photodynamic therapy induced HIF 1 survival signaling
Exact source: WP3614
